# MEOX1 (mesenchyme homeobox 1)

Organism: Homo sapiens
Source: DoRothEA, low-confidence levels D and E
Confidence scale: A (highest, curated) to E (lowest, predicted from motifs or co-expression)

Confidence E, positive mode of regulation (619):
AAMP, ABCD2, ABI1, ABI3BP, ABLIM3, ABTB3, ACKR1, ACSM4, ADAMTS16, ADAMTS18, ADAMTSL5, ADCY4, ADCY5, ADGRF5, ADGRG2, ADGRL4, ADPGK, ADPRH, ADRA2A, ADRB2, AFAP1L1, AHCTF1, AHCY, AHR, AIF1L,
AKR1D1, ALAS2, ALDH1A1, ANKRD18A, ANKS4B, ANKUB1, APBB1IP, APLNR, APTX, AQP1, ARAF, ARAP3, ARHGAP11B, ARHGAP31, ARHGAP42, ARHGEF15, ASB10, ASB14, ASB2, ASPA, ASPM, ASPN, ATF3, ATP10A, ATP6AP1L,
ATXN1, AVPR2, AXIN2, BACH2, BANK1, BBS1, BCL6B, BCR, BLID, BLOC1S6, BMP6, BTBD18, BZW1, C12orf75, C16orf78, C1QTNF9, C6orf141, C8orf34, CABS1, CADM3, CALHM2, CALHM5, CAPN6, CASQ1, CAV1,
CAVIN1, CCDC120, CCDC14, CCDC185, CCDC3, CCDC7, CCDC81, CCM2L, CCNB3, CD248, CD300LG, CD34, CD4, CD79B, CDH10, CDH26, CDH5, CECR2, CELF2, CENPH, CEP120, CEP135, CEP85L, CER1, CERS5,
CFAP47, CFTR, CHD2, CHRNB4, CILP, CKMT1A, CKMT1B, CLDN16, CLEC14A, CLEC4D, CLSTN3, CMPK2, CNTROB, COA1, COL15A1, COL25A1, COL6A2, COL6A5, COX4I2, CPA3, CPEB4, CPNE2, CPXM2, CRHBP, CSF2RB,
CSN1S1, CSNK1A1, CST5, CX3CL1, CXCL14, CYBC1, CYFIP2, CYP27C1, CYP2B6, CYYR1, DACH1, DACT3, DCLK1, DCLK3, DDX42, DDX60, DEFB103B, DHRS7, DHRS9, DIPK2B, DIXDC1, DMRTA2, DNAJC16, DOC2B, DOCK2,
DOCK7, DUSP11, DYNC1I1, DYSF, EAF2, EBF2, EBF3, ECM2, ECSCR, EDAR, EGFL7, EGFLAM, EHD2, EHD4, EID3, EIF2AK4, EIF3H, ELFN1, ELK3, ELMO1, ELP2, EMCN, ENG, ENPP1, EPM2A,
EQTN, ERG, ESAM, EVL, EXOC3L2, EXOC3L4, EXOC5, EYS, FAABTP, FABP4, FAM107B, FAM110A, FAM110D, FAM124A, FBLN2, FBXO2, FBXO30, FGD3, FGD5, FGFRL1, FLI1, FLRT2, FOXC2, FOXP1, FOXS1,
FRMD7, FSCN1, FYN, GALNT16, GAS7, GASK1A, GATA2, GATAD2B, GC, GDF6, GIPC3, GJA4, GLI1, GLIS3, GLRA2, GLRB, GMEB1, GNAS, GNG11, GPBP1L1, GPM6A, GPR137, GPR176, GPR68, GPRC6A,
H2BC13, H2BC5, H3C10, H4C16, HACE1, HAPLN3, HEG1, HEXIM2, HEYL, HIC1, HLA-DOB, HLA-DRA, HLA-DRB5, HMCN2, HMX1, HRNR, HSPA12B, HSPG2, IFI27, IGF2, IGFBP3, IGFBP7, IL33, IMPG2, IPCEF1,
IPO7, ISLR, ISLR2, ITGA11, ITM2A, JAG2, JAM2, JAZF1, KATNIP, KCNMB1, KCNS1, KDM1B, KDR, KIF17, KIF19, KIF20B, KIF26A, KIF2B, KIF3A, KIFC3, KL, KLHL20, KLHL30, KLHL31, KLHL4,
KLRB1, KNG1, KRT10-AS1, KRT222, KRT25, KRTAP3-3, LAMA4, LAMB4, LARS1, LDB2, LDLRAP1, LFNG, LGR4, LHFPL2, LHX6, LMO1, LMO2, LMO3, LNX1, LOXHD1, LOXL1, LOXL2, LPAR5, LRRC32, LRRC8C,
LSP1, LZTS2, MACROD2, MAEL, MALL, MAP1LC3A, MAP4K2, MAP4K4, MAP4K5, MARCHF9, MBNL2, MCF2, MED19, MEI1, MEOX2, METTL2A, METTL2B, MFAP5, MGAM, MGLL, MGST1, MIA2, MLXIP, MMP10, MMP3,
MMRN2, MN1, MON2, MORN5, MRGPRF, MRPL18, MRPL38, MRPS33, MS4A14, MS4A3, MSGN1, MSX1, MTERF3, MTHFD2L, MTIF3, MTMR2, MYCT1, MYF5, MYH2, MYLK4, MYOCD, NADK, NALF1, NAT1, NAT2,
NCCRP1, NCK1, NDN, NDUFAF7, NEDD4L, NES, NEUROG1, NF1, NGFR, NKX2-1, NKX6-3, NLGN2, NLRP13, NOS3, NOTCH3, NPAS4, NPEPPS, NQO1, NR5A2, NRBP1, NRK, NRN1, NRP1, NSA2, NSD1,
NT5C1B-RDH14, NT5C3A, NTM, NTRK2, OGDH, OLFM1, OLFM3, OPRM1, OR13A1, OR13C2, OR14I1, OR1J4, OR2A1, OR2J3, OR2M2, OR2W1, OR51E1, OR52I1, OR5H15, OR5H6, OR8I2, OSBPL7, OTOP3, PABPC1L, PALMD,
PAM, PAQR3, PATJ, PAXBP1, PBX2, PCDH1, PCDH11X, PCDH18, PCIF1, PCP2, PDE5A, PDGFB, PDHB, PECAM1, PFKFB1, PHLDB2, PHTF1, PI16, PICALM, PIK3C2A, PIK3R6, PITPNC1, PKIB, PLAGL1, PLCE1,
PLCG2, PLEKHA2, PLPPR4, PLVAP, PLXND1, PMCH, POLN, POU2F1, POU5F1B, PPEF1, PPP1R1B, PRAME, PRAMEF12, PRB1, PRB2, PRKAR1A, PRKCH, PRL, PRODH, PRTG, PSMD10, PTCD3, PTK2, PTPN12, PTPRR,
PYROXD1, RAB32, RAB3C, RABGAP1L, RAD52, RAET1E, RAMP2, RAMP3, RASIP1, RBM20, RCAN1, RDH13, RECQL5, RFXANK, RGMA, RIGI, RIN2, RLN2, RNF149, RNF32, RNF43, ROBO4, RP1L1, RPS25, RSF1,
RYR3, S100A4, SAP30BP, SASH1, SCARA5, SCARF1, SCN11A, SCN1A, SCN4B, SDAD1, SEC13, SELL, SELP, SEMA3D, SEMA3G, SEMA6D, SEPTIN6, SERPINB9, SERPINI2, SFTA3, SGK1, SGK2, SGPP1, SH2D3C, SH3YL1,
SHANK3, SHE, SI, SIAH3, SLC12A6, SLC1A6, SLC24A1, SLC35A1, SLC39A6, SLC8A1, SLC9A4, SLF1, SLFN12L, SMAD6, SMAP2, SMARCAD1, SMIM7, SOX17, SOX18, SOX4, SOX7, SOX8, SPAG11B, SPINK2, SPMIP8,
SPNS2, SRM, ST6GALNAC1, STAG3, STARD13, STARD3, STK25, STK26, STK32B, STK38L, SULT2B1, SUMO4, SUN5, SVIL, SYNE2, TACR1, TAGLN3, TAMALIN, TAS2R14, TCP1, TEK, TENM4, TFEB, THAP7, THBS4,
THRA, THSD1, THSD7B, THTPA, TINAGL1, TIPRL, TM4SF1, TM4SF18, TMED5, TMED7, TMED7-TICAM2, TMEM119, TMEM126A, TMEM161A, TMEM204, TMEM255A, TMEM263, TMEM273, TMEM39A, TNFRSF8, TNFSF10, TNFSF18, TPCN1, TPCN2, TRA2A,
TRAM1L1, TRAPPC6B, TRIL, TRIM49, TRIM49C, TRIM51, TRIM58, TRIM64, TRIM64B, TRPV2, TSPAN18, TSPAN2, TXK, TXLNA, U2SURP, UBAC2, UBE2D3, UNCX, UNKL, USP40, VEZT, VIM, VPS13B, VRK2, VTCN1,
VWF, WASHC1, WFDC10B, YJU2, ZBTB40, ZBTB49, ZBTB7C, ZC3H13, ZCCHC18, ZFP1, ZIC4, ZNF385D, ZNF423, ZNF521, ZNF524, ZNF599, ZNF638, ZRANB1, ZSCAN25
